Phenotype: abnormal actomyosin contractile ring assembly
Species: Schizosaccharomyces pombe
Database: PomBase single-locus phenotype annotations
Description: A cellular process phenotype observed in the vegetative growth phase of the life cycle in which contractile ring assembly is abnormal. Contractile ring assembly is the part of cytokinesis in which the actomyosin contractile ring is formed of actin, myosin, and associated proteins.
Identifier: FYPO:0000161
Synonyms: abnormal actomyosin contractile ring assembly during vegetative growth; abnormal contractile ring assembly; abnormal cytokinesis, actomyosin contractile ring assembly; abnormal cytokinetic contractile ring assembly; abnormal mitotic contractile ring assembly
Parent terms: is a abnormal cytokinesis during vegetative growth; is a abnormal actin cytoskeleton organization during vegetative growth; is a abnormal cellular component assembly during vegetative growth
Child terms with annotated genes: abnormal actomyosin contractile ring actin filament organization (7); delayed onset of actomyosin contractile ring assembly (8); abolished actomyosin contractile ring assembly (14); decreased rate of actomyosin contractile ring assembly (12); increased rate of actomyosin contractile ring assembly (3); abnormal rate of protein exchange in medial cortical node (1); premature actomyosin contractile ring assembly (3)

Genes whose perturbation gives this phenotype (14):
- cdc12 (cytokinetic formin Cdc12): cdc12-112 (amino_acid_mutation, Not assayed or wild type, microscopy) PMID:11870208; cdc12-242 (unknown, Not assayed or wild type, microscopy) PMID:9649519; cdc12-4A (amino_acid_mutation, Not assayed or wild type, microscopy) PMID:24115772
- rng2 (IQ motif containing GTPase activating protein): rng2-pdeltaGAP-C (partial_amino_acid_deletion, Not assayed or wild type, cell growth assay) PMID:23615450; rng2-D5 (amino_acid_mutation, Not assayed or wild type, microscopy) PMID:9649519; rng2-pdeltaGRD (partial_amino_acid_deletion, Not assayed or wild type, cell growth assay) PMID:23615450
- cdc15 (F-BAR domain protein Cdc15): cdc15-140 (unknown, Not assayed or wild type, microscopy) PMID:11870208; cdc15-140 (unknown, Not assayed or wild type, microscopy) PMID:23966468; cdc15-140 (unknown, Not assayed or wild type, microscopy) PMID:7634333; 1 more
- myo2 (myosin II heavy chain myo2): myo2-E1 (amino_acid_mutation, Not assayed or wild type, microscopy) PMID:9649519; myo2-E1 (amino_acid_mutation, Not assayed or wild type, microscopy) PMID:35609605; myo2+ (wild_type, Overexpression, microscopy) PMID:9415380
- ain1 (alpha-actinin): ain1-R216E (amino_acid_mutation, Overexpression, microscopy) PMID:27075176
- adf1 (cofilin): adf1-1 (amino_acid_mutation, Not assayed or wild type, microscopy) PMID:30201262
- cdc8 (tropomyosin): cdc8-A15 (unknown, Not assayed or wild type, microscopy) PMID:9649519
- naa25 (NatB N-acetyltransferase complex regulatory subunit Naa25): naa25delta (deletion, microscopy) PMID:33496728
- plo1 (Polo kinase Plo1): plo1-1 (amino_acid_mutation, Not assayed or wild type, microscopy) PMID:9852154
- mid1 (anillin-related medial ring protein Mid1): mid1-nsm-6Ala (amino_acid_deletion_and_mutation, Not assayed or wild type, microscopy) PMID:21376600; mid1-366 (amino_acid_mutation, Not assayed or wild type, microscopy) PMID:33496728; mid1delta (deletion, microscopy) PMID:33496728; 1 more
- myp2 (Myo3-like myosin II heavy chain myp2): myp2delta (deletion, microscopy) PMID:30928696
- cdc3 (profilin): cdc3-5 (unknown, Not assayed or wild type, microscopy) PMID:9649519
- cdc4 (myosin II light chain cdc4): cdc4-8 (amino_acid_mutation, Not assayed or wild type, microscopy) PMID:7622565; cdc4-31 (amino_acid_mutation, Not assayed or wild type, microscopy) PMID:7622565; cdc4-D3 (unknown, Not assayed or wild type, microscopy) PMID:9649519
- rng3 (UCS-domain protein Rng3): rng3+ (wild_type, Knockdown, microscopy) PMID:15504913; rng3-A3 (amino_acid_mutation, Not assayed or wild type, microscopy) PMID:9649519; rng3+ (wild_type, Overexpression, microscopy) PMID:15504913; 1 more

Further genes annotated to more specific terms (17):
- act1 (actin)
- art1 (arrestin-related substrate adaptor for RhoGEF, Art1)
- bgs1 (primary septum and spore wall linear 1,3-beta-glucan synthase catalytic subunit Bgs1)
- cdc16 (two-component GAP Cdc16)
- dma1 (mitotic spindle checkpoint ubiquitin ligase Dma1)
- for3 (formin For3)
- mad2 (mitotic spindle checkpoint protein Mad2)
- mpg1 (mannose-1-phosphate guanyltransferase Mpg1)
- myo51 (myosin type V)
- myo52 (myosin type V)
- pdk1 (serine/threonine protein kinase Ppk21/Pdk1)
- pkd2 (plasma membrane TRP-like calcium ion channel Pkd2)
- ppc89 (protein Ppc89)
- rlc1 (myosin II regulatory light chain Rlc1)
- rng8 (protein Rng8)
- sec3 (exocyst complex subunit Sec3)
- wis1 (mitogen-activated protein kinase kinase Wis1)
